Phenotype: abnormal tooth morphology
Species: Xenopus laevis
Database: Xenbase phenotype annotations
Description: Any unspecified morphological anomaly of the tooth, such as, for example, abnormal shape or colour.
Identifier: XPO:0101816
Synonyms: abnormal morphology of tooth

Genes whose perturbation gives this phenotype (2):
- atp6v0c.L (ATPase, H+ transporting, lysosomal 16kDa, V0 subunit c L homeolog): mRNA injection PMID:21761475
- atp6v0c.S (ATPase, H+ transporting, lysosomal 16kDa, V0 subunit c S homeolog): mRNA injection PMID:21761475
